Gene set: Disease Caused By Shigella Dysenteriae
Species: Homo sapiens
Database: Harmonizome dataset DisGeNET Gene-Disease Associations
Link: https://www.disgenet.org/browser/0/1/0/C0302358
Set type: disease
Association: gene-disease associations curated from genetic association studies
Measurement: genetic association by data aggregation from genome-wide association and other genetic association studies

Genes (15):
- SUMF2 (sulfatase modifying factor 2)
- IL1B (interleukin 1 beta)
- TNF (tumor necrosis factor)
- IL6 (interleukin 6)
- MYD88 (MYD88 innate immune signal transduction adaptor)
- LTA (lymphotoxin alpha)
- STX1A (syntaxin 1A)
- IL4 (interleukin 4)
- CFH (complement factor H)
- IFNG (interferon gamma)
- TFF3 (trefoil factor 3)
- MUC5AC (mucin 5AC, oligomeric mucus/gel-forming)
- TLR2 (toll like receptor 2)
- IL10 (interleukin 10)
- CD80 (CD80 molecule)
